Pathway: Translesion synthesis by POLK
Species: Rattus norvegicus
Database: Reactome, Enrichment Map gene sets
Identifier: 10186525
Note: members projected from human orthologs

Genes (17):
- Rfc4 (replication factor C subunit 4)
- Rfc1 (replication factor C subunit 1)
- Rps27a (ribosomal protein S27a)
- Rfc2 (replication factor C subunit 2)
- Rfc5 (replication factor C subunit 5)
- Ubbl1 (ubiquitin B like 1)
- Rev3l (REV3 like, DNA directed polymerase zeta catalytic subunit)
- Rfc3 (replication factor C subunit 3)
- Ubb (ubiquitin B)
- Mad2l2 (mitotic arrest deficient 2 like 2)
- Rpa1 (replication protein A1)
- Polk (DNA polymerase kappa)
- Rev1 (REV1, DNA directed polymerase)
- Pcna (proliferating cell nuclear antigen)
- Rpa3 (replication protein A3)
- Rpa2 (replication protein A2)
- Ubc (ubiquitin C)
